# septin ring (GO:0005940)

Organism: Homo sapiens
Source: miEAA, GO Annotations indirect mature

microRNAs (278):
hsa-miR-377-3p, hsa-miR-6738-5p, hsa-miR-6778-3p, hsa-miR-4684-5p, hsa-miR-4460, hsa-miR-508-5p, hsa-miR-155-5p, hsa-miR-608, hsa-miR-1914-3p, hsa-miR-641, hsa-miR-4710, hsa-miR-181b-5p, hsa-miR-29b-2-5p, hsa-miR-3144-5p, hsa-miR-215-3p, hsa-miR-223-5p, hsa-miR-3621, hsa-miR-135a-3p, hsa-miR-6885-3p, hsa-miR-4668-5p, hsa-miR-6839-5p, hsa-miR-200a-3p, hsa-miR-195-5p, hsa-miR-5691, hsa-miR-1-3p,
hsa-miR-129-5p, hsa-miR-423-5p, hsa-miR-181c-5p, hsa-miR-4258, hsa-miR-5706, hsa-miR-6500-3p, hsa-miR-6815-3p, hsa-miR-3191-3p, hsa-miR-4427, hsa-miR-4308, hsa-miR-222-3p, hsa-miR-3184-5p, hsa-miR-4782-5p, hsa-miR-151a-3p, hsa-miR-150-5p, hsa-miR-4464, hsa-miR-6504-3p, hsa-miR-4262, hsa-miR-3925-3p, hsa-miR-200c-3p, hsa-miR-6773-3p, hsa-miR-4768-3p, hsa-miR-324-5p, hsa-miR-3617-5p, hsa-miR-6842-3p,
hsa-miR-4786-3p, hsa-miR-6781-5p, hsa-miR-670-5p, hsa-miR-4639-3p, hsa-miR-6734-5p, hsa-miR-6506-5p, hsa-miR-3937, hsa-miR-4733-3p, hsa-miR-3663-5p, hsa-miR-5695, hsa-miR-6795-3p, hsa-miR-6765-5p, hsa-miR-4716-5p, hsa-miR-4680-3p, hsa-miR-4505, hsa-miR-4279, hsa-miR-4784, hsa-miR-20b-5p, hsa-miR-3194-3p, hsa-miR-4655-3p, hsa-miR-6727-3p, hsa-miR-6739-5p, hsa-miR-3197, hsa-miR-133b, hsa-miR-511-3p,
hsa-miR-320a-3p, hsa-miR-4725-5p, hsa-miR-186-5p, hsa-miR-6733-5p, hsa-miR-518c-5p, hsa-miR-20a-5p, hsa-miR-223-3p, hsa-miR-3652, hsa-miR-6794-3p, hsa-miR-6882-3p, hsa-miR-4463, hsa-miR-3942-3p, hsa-miR-8068, hsa-miR-128-2-5p, hsa-miR-1304-3p, hsa-miR-6878-5p, hsa-miR-6718-5p, hsa-miR-6760-5p, hsa-miR-4448, hsa-miR-4717-3p, hsa-miR-6499-3p, hsa-miR-6791-5p, hsa-miR-106a-5p, hsa-miR-221-5p, hsa-miR-6747-3p,
hsa-miR-204-3p, hsa-miR-491-5p, hsa-miR-7151-3p, hsa-miR-5587-3p, hsa-miR-619-5p, hsa-miR-6814-5p, hsa-miR-215-5p, hsa-miR-6873-3p, hsa-miR-4646-5p, hsa-miR-1343-5p, hsa-miR-4465, hsa-miR-1911-3p, hsa-miR-25-5p, hsa-miR-10a-5p, hsa-miR-4430, hsa-miR-448, hsa-miR-19a-5p, hsa-miR-26b-5p, hsa-miR-141-3p, hsa-miR-587, hsa-miR-6780a-3p, hsa-miR-6784-5p, hsa-miR-4796-3p, hsa-miR-4797-5p, hsa-miR-877-3p,
hsa-miR-3178, hsa-miR-4455, hsa-miR-4652-5p, hsa-miR-8073, hsa-miR-6090, hsa-miR-6782-5p, hsa-miR-5187-3p, hsa-miR-4477b, hsa-miR-574-5p, hsa-miR-3675-3p, hsa-miR-4314, hsa-miR-7110-3p, hsa-miR-1825, hsa-miR-6881-3p, hsa-miR-8055, hsa-miR-4755-3p, hsa-miR-4499, hsa-miR-6805-3p, hsa-miR-622, hsa-miR-744-5p, hsa-miR-3670, hsa-miR-93-5p, hsa-miR-4739, hsa-miR-127-3p, hsa-miR-3677-3p,
hsa-miR-4433b-3p, hsa-miR-378j, hsa-miR-7152-3p, hsa-miR-5587-5p, hsa-miR-6847-3p, hsa-miR-504-3p, hsa-miR-6077, hsa-miR-6887-3p, hsa-miR-6804-5p, hsa-miR-3162-5p, hsa-miR-181d-5p, hsa-miR-153-3p, hsa-miR-19b-1-5p, hsa-miR-873-5p, hsa-miR-3192-5p, hsa-miR-5698, hsa-miR-615-3p, hsa-miR-3940-3p, hsa-miR-3133, hsa-miR-140-5p, hsa-miR-4677-3p, hsa-miR-4745-3p, hsa-miR-526b-3p, hsa-miR-2277-5p, hsa-miR-519a-3p,
hsa-miR-26a-5p, hsa-miR-5087, hsa-miR-1226-5p, hsa-miR-122-5p, hsa-miR-519b-3p, hsa-miR-4704-5p, hsa-miR-519d-3p, hsa-miR-21-5p, hsa-miR-6513-3p, hsa-let-7b-5p, hsa-miR-1297, hsa-miR-429, hsa-miR-106b-5p, hsa-miR-603, hsa-miR-1321, hsa-miR-1-5p, hsa-miR-548ah-5p, hsa-miR-3143, hsa-miR-519c-3p, hsa-miR-124-3p, hsa-miR-8063, hsa-miR-7-5p, hsa-miR-16-5p, hsa-miR-15a-5p, hsa-miR-3135b,
hsa-miR-2355-3p, hsa-miR-1304-5p, hsa-miR-373-3p, hsa-miR-3609, hsa-miR-34a-5p, hsa-miR-3680-3p, hsa-miR-1976, hsa-miR-4748, hsa-miR-181a-5p, hsa-miR-6810-5p, hsa-miR-708-3p, hsa-miR-133a-3p, hsa-miR-421, hsa-miR-5581-3p, hsa-miR-5007-5p, hsa-miR-543, hsa-miR-5787, hsa-miR-663b, hsa-miR-5089-5p, hsa-miR-6879-3p, hsa-miR-652-3p, hsa-miR-3655, hsa-miR-942-3p, hsa-miR-939-5p, hsa-miR-4651,
hsa-miR-1226-3p, hsa-miR-8062, hsa-miR-7111-3p, hsa-miR-128-1-5p, hsa-miR-192-5p, hsa-miR-200b-3p, hsa-miR-651-3p, hsa-miR-203b-5p, hsa-miR-15b-5p, hsa-miR-3150b-3p, hsa-miR-7856-5p, hsa-miR-5194, hsa-miR-4290, hsa-miR-6826-3p, hsa-miR-100-5p, hsa-miR-4727-3p, hsa-miR-4802-3p, hsa-miR-1538, hsa-miR-6834-5p, hsa-miR-3664-5p, hsa-miR-335-5p, hsa-miR-4707-3p, hsa-miR-548c-3p, hsa-miR-6758-5p, hsa-miR-212-5p,
hsa-miR-5680, hsa-miR-4433a-3p, hsa-miR-101-3p, hsa-miR-19b-2-5p, hsa-miR-6856-5p, hsa-miR-4646-3p, hsa-miR-6867-5p, hsa-miR-3614-5p, hsa-miR-4756-5p, hsa-miR-216b-3p, hsa-miR-676-3p, hsa-miR-6722-5p, hsa-miR-17-5p, hsa-miR-3976, hsa-miR-8485, hsa-miR-30a-5p, hsa-miR-1306-3p, hsa-miR-371b-3p, hsa-miR-296-3p, hsa-miR-500b-3p, hsa-miR-4292, hsa-miR-6817-3p, hsa-miR-143-5p, hsa-miR-23a-3p, hsa-miR-3153,
hsa-miR-671-5p, hsa-miR-4722-3p, hsa-miR-3163
